# cone-rod dystrophy 3

Organism: Mus musculus
Source: Rat Genome Database disease ontology annotations
Evidence codes: IAGP association of genotype and phenotype; ISO sequence orthology

A cone-rod dystrophy that has material basis in homozygous or compound heterozygous mutation in the ABCA4 gene on chromosome 1p22.

Genes annotated directly (3):
- Abca4 (ATP-binding cassette, sub-family A member 4): IAGP from MouseDO; ISO from CTD; ISO from OMIM; 2 more
- Adam9 (ADAM metallopeptidase domain 9): ISO from OMIA PMID:20691256
- Ush2a (usherin): ISO from ClinVar PMID:25741868

Identifier: DOID:0111013
Synonyms: CORD3
Parent terms: is a cone-rod dystrophy
